Organism: Homo sapiens
Source: DSigDB
Evidence: PubChem bioassay activity

Targets (5):
- GNAI1 (G protein subunit alpha i1)
- TP53 (tumor protein p53): Potency 31.6228 uM
- CYP1A2 (cytochrome P450 family 1 subfamily A member 2)
- HTR7 (5-hydroxytryptamine receptor 7)
- RGS12 (regulator of G protein signaling 12)

Compound: Oleamide
